Organism: Rattus norvegicus
Source: Rat Genome Database disease ontology annotations
Evidence codes: ISO sequence orthology

Genes annotated directly (2):
- Anapc10 (anaphase promoting complex subunit 10): ISO from ClinVar PMID:25741868
- Greb1l (GREB1 like retinoic acid receptor coactivator): ISO from ClinVar PMID:25741868

Disease: Mayer-Rokitansky-Kuster-Hauser syndrome type 1
A Mayer-Rokitansky-Kuster-Hauser syndrome characterized by isolated utero-vaginal atresia in patients with an otherwise normal 46 XX karyotype.
Identifier: DOID:0112178
Synonyms: congenital absence of uterus and vagina; MRKH syndrome type 1; Rokitansky sequence
Parent terms: is a Mayer-Rokitansky-Kuster-Hauser syndrome
